# CiliaryGanglion

Organism: Homo sapiens
Source: Enrichr library Human Gene Atlas
Set type: genes expressed above or below average in a tissue or tissue sample
Resource: http://biogps.org/downloads/

Genes (277):
TTC6, LARP1B, UBE2Q2, BNC2, GTPBP3, DPY19L4, BECN1, MGC14407, GPR180, METTL14, LOC92345, LOC137886, ARB2A, RAD51B, PALLD, NAALADL2, PACS1, RP11-54H7.1, PTGR2, ZNF226, HACE1, WDFY3, LOC130940, PRTG, RPS6KC1,
KIF27, TRIM65, CALCA, ITPRID2, CCNYL1, TTTY12, ADAMTSL4, MCF2, F3, ZNF670, TIGD7, ESCO2, GEMIN5, SLC22A15, ZNF283, ANKRD26P1, TNFRSF9, CCDC18, LMTK3, DYNLT2, DST, CLU, PKD1L1, STAC, FAT4,
AP2A2, PTCHD3, ESYT3, ZNF546, GSTA3, EML5, SLCO6A1, PPP4R1L, TBC1D32, FMN2, DRC1, ADAMTS18, YTHDC2, IL31RA, CFAP91, HECTD1, UPP2, MAP2K5, ABITRAM, CDAN1, EGFLAM, FGFBP3, GNAQ, TTTY6, RNF182,
SNX15, ZFP69, C5orf24, RAB43, ZNF624, ABCA5, SYT14, DEUP1, FYB2, KRTAP9-4, SUDS3, GRPEL2, TMPRSS9, STK32B, TBC1D8B, LOC390927, NF1, DNAH17, TRDN, KIAA1328, GOLT1A, RXFP2, CAPS2, NBR2, MAP10,
PUS7, GPRC6A, LIN28B, KIAA0825, SARDH, RBM11, CCER1, ZDBF2, SIK1, LOC90826, LOC220070, NBEA, POLR3B, SPTY2D1, ZSCAN22, ULK4, LOC148756, CD59, SLC24A2, LOC132430, TSTD2, ADGRV1, TBX20, ANGPTL7, LOC125893,
KIRREL3, TMEM196, GRAMD2A, LCLAT1, LOC647106, SCLT1, C14orf93, TNKS, TTN, VTI1A, PRTFDC1, ADAMTSL1, SLC38A11, SKA2, TRIM13, ASPH, DNTTIP1, CSMD1, TCP11L2, HELT, ANKAR, FBXL18, RBBP8NL, EFCAB13, EME1,
FMN1, PBX2, CD36, ZNF594, PRKG1, DTD2, NIPAL1, ZNF485, LOC254571, OR5T3, FBXL19, RAB19, COL24A1, WNK2, ASAH2, ZNF292, KIAA0509, MYO5B, STX19, CSMD3, ZDHHC12, RPL29, MDM2, DPY19L3, ZFP14,
HLCS, CASD1, FLJ20761, LOC285527, SYN2, LOC285429, SDK2, PLD5, PHLPP2, ZNF526, UBA6, SLC26A11, RAB3C, BDP1, DBR1, CNTRL, PROSER2, KCTD9, OR56B4, CAGE1, TYW5, UBE3D, DAW1, TIGD4, FANCM,
ZNF124, CFAP58, HERC4, TMTC3, CENPP, ZNF605, DOCK9, CHD6, OR5AK2, C12orf76, OR6C4, DKFZP547I094, MRGPRX3, KCNK12, SPATA9, CAST, CCNJ, PKHD1L1, OR7E5P, LOC342443, TMEM44, LRRC58, NGF, C14orf39, POLR1HASP,
ASAH1, RELCH, SGCZ, RWDD4, PRR34, TENM4, YPEL2, SHANK3, LOC257152, ATP11C, FBXW11, MIPOL1, OSBPL8, FLJ20986, BRWD3, RSPH4A, ADAM32, PANX2, SLCO4C1, ABCA10, SCUBE3, ATRNL1, PGBD3, EPB41L5, MTCL1,
DCLK3, KIAA1958, ARSK, STAB2, RAX2, ANO5, LOC150084, ZNF680, LRRC7, XPR1, EFCAB5, GALNTL5, DYNC2H1, MRPL50, SACK1B, SAMD4A, DTX3L, UBXN2A, ALDH1B1, FAM120A, SKP1P1, TRG, LOC151234, HEATR5A, LRSAM1,
SP3, CAMK2N2
